# MESP1 (mesoderm posterior bHLH transcription factor 1)

Organism: Homo sapiens
Source: ChEA3 tissue library, all tissues
Content: genes co-expressed with the factor in samples of this tissue

Co-expressed genes (300):
FASLG, RP11-452D12.1, PRELID1P3, RP11-864N7.2, LGALS9B, BOLA3, CCDC43, SAMD9L, ARHGEF7, C1orf141, USP40, IDNK, RP11-274B21.1, PIK3R1, RUSC1, RP11-106M7.4, BOLA2P1, COPE, JMJD4, PHF3, KDM6A, BOLA2B, RP11-219G10.1, NIT1, AC108039.1,
RP4-742C19.12, IL18, POP5, RPL31P1, R3HDM2P2, SH3BP5, GPATCH3, AC111200.2, LMNTD1, RPL37AP1, CIB1, RNF125, ACTG1P17, RP11-435F13.2, RAD9A, RAB9A, TNRC6B, ADGRG5, EPHX4, AC069542.1, RP11-486A14.1, OXLD1, SAMD15, EPS15P1, RP11-314A20.1,
APOBEC3F, RP11-7F17.1, KRTAP9-6, RPL13AP3, ACBD6, PDXK, CTB-134H23.3, RP11-889L3.1, AL109923.1, P2RY8, MIER2, AC145141.1, SRSF4, FUT1, NABP2, SAMTOR, FAM89B, RPL31P63, AGAP5, NOXRED1, ZNF157, RPL5P34, STAG3L3, CTD-2248H3.1, PIF1,
STAG3L2, RPL5P5, ARHGAP42P4, GFPT1, PAXX, RP11-621K7.1, TMEM230, GNLY, RP11-2I17.1, AC090602.2, COA8, PMCHL2, BCL7C, SEMA4C, KCTD19, RPL15P3, CYP1A2, SH3BP2, SPAG7, SSU72, RP11-83J16.1, UMAD1, CDHR4, PAPLN, ZNF430,
DOC2B, DDX39B, WDR55, RP11-234N17.1, MZT2B, ZNF398, POLR2L, TPST2, LRRC26, NXPE3, POM121, MUS81, PLA2G2C, KLK2, PATE4, GPATCH11, SLC25A51, ARHGAP25, KLHDC3, CAMK1, NUP107, MT-ND1, SAC3D1, EDF1, CHRNB1,
RP4-701O16.5, TSPAN4, RP11-290O12.1, EID2B, RPL14, PSD4, NKX3-1, TMEM184A, MIF, ADIRF, SPON2, CFAP74, RMI2, PAK1, HOMER2, RXYLT1, DYNLL2, SEPTIN14, UBQLN1, RHEB, LMF2, AC006386.1, AC012005.1, KB-1980E6.2, CCDC102A,
SRSF12, ASTE1, CTC-543D15.1, TUFM, AGPAT2, NSG1, WDR76, DEFB132, SLC52A1, TMEM109, CIDEC, TMEM160, LRRC36, COMMD7, SLC45A3, SMIM26, THRSP, UBE2I, APTX, LAMC3, ADRB2, SRSF9, AC008686.1, NME4, RP4-756H11.5,
ZNF737, PLAC8, ACACA, ALOX5AP, FBXO9, SLC35E2B, TRAPPC5, MECR, MRPS31, AC016708.2, RPL31, MAPK14, ZNF461, POLD4, GTPBP3, AC016739.2, BOLA2, RP11-515E23.1, HOXB13, RPL36AL, NOTCH4, PTMAP5, NOL6, NLE1, PPP1R14B,
APOBEC3D, C14orf180, PRELID1, TOR1A, INPP4A, ELP3, ZNF517, C4orf33, ACP3, MACROD1, METTL6, MRPL41, TRGV9, GPX4, BRI3BP, TTC16, RP11-475C16.1, DGAT2, NUDT8, TOMM7, GPD1, TMPRSS2, ANKDD1A, GPR137, SRMS,
GPRIN2, PHB1, ABHD17A, GATAD2B, REX1BD, MAP7D1, CCDC85B, FRRS1L, BID, NPW, PIN1, TRAPPC1, ABCC10, MRPL12, RNF114, SIM2, NDUFS8, CYB5R5, GPAM, NHERF1, AR, RP11-47I22.4, DFFB, EIF3L, ATP6V0C,
ABI3, NENF, MAP3K8, TRPM8, PATJ, CIDEA, AC002310.17, AKIP1, TRMT10B, BICDL1, PRPSAP1, TYW2, SYT10, PC, RPA2P3, TATDN3, SNAP29, ZNG1F, MORN4, ACACB, LIPE, CWH43, PNPLA2, SLC3A1, MAS1,
ADIPOQ, COX8A, PIGL, PPP1R35, RNF187, UPK1B, FZD4, ARL4C, SAA1, ORAI1, RP11-232D9.1, P2RX4, STAT5A, VPS51, BOK, SLC27A1, RP11-40A7.2, IL20RB, SKI, PTGES2, PLD4, DMAC2L, DIO3, PLIN1, RP11-395M19.1
